Organism: Rattus norvegicus
Source: Rat Genome Database disease ontology annotations
Evidence codes: ISO sequence orthology

Genes annotated directly (1):
- Lamtor2 (late endosomal/lysosomal adaptor, MAPK and MTOR activator 2): ISO from CTD; ISO from OMIM; ISO from ClinVar PMID:17195838

Disease: Immunodeficiency due to Defect in MAPBP-Interacting Protein
Identifier: DOID:9003777
Synonyms: LAMTOR2-RELATED CONDITION; PRIMARY IMMUNODEFICIENCY SYNDROME DUE TO P14 DEFICIENCY
Parent terms: is a primary immunodeficiency disease
